galactose transmembrane transport
Drosophila melanogaster, Gene Ontology annotations

The process in which galactose is transported across a lipid bilayer, from one side of a membrane to the other. D-galactose is widely distributed in combined form in plants, animals and microorganisms as a constituent of oligo- and polysaccharides; it also occurs in galactolipids and as its glucoside in lactose and melibiose.

Identifier: GO:0015757
Parent terms: is a hexose transmembrane transport
Aspect: biological process
Evidence codes: IDA direct assay

Genes annotated directly (1):
- Ugalt (UDP-galactose transporter): involved in, IDA PMID:12460768
